# Elevated expression in Fibroblasts (cell type)

Organism: Homo sapiens
Source: Human Protein Atlas

Genes (425):
- A2M: (cell type enhanced, 333.8 nCPM)
- ABCA6: (cell type enhanced, 429.1 nCPM)
- ABCA8: (cell type enhanced, 441.1 nCPM)
- ABCA9: (group enriched, 487.7 nCPM)
- ABCC9: (cell type enhanced, 84.3 nCPM)
- ABI3BP: (cell type enhanced, 487.9 nCPM)
- ACKR3: (cell type enhanced, 192.3 nCPM)
- ACSM1: (group enriched, 172.0 nCPM)
- ACVRL1: (cell type enhanced, 53.4 nCPM)
- ADAM33: (cell type enhanced, 59.8 nCPM)
- ADAMTS1: (cell type enhanced, 291.2 nCPM)
- ADAMTS12: (cell type enhanced, 106.4 nCPM)
- ADAMTS15: (cell type enhanced, 31.7 nCPM)
- ADAMTS2: (cell type enhanced, 97.9 nCPM)
- ADAMTS4: (cell type enhanced, 96.6 nCPM)
- ADAMTS5: (cell type enhanced, 161.7 nCPM)
- ADAMTS8: (cell type enhanced, 15.4 nCPM)
- ADAMTSL2: (cell type enhanced, 27.9 nCPM)
- ADGRA2: (cell type enhanced, 53.5 nCPM)
- ADGRD1: (cell type enhanced, 139.3 nCPM)
- ADRA2C: (cell type enhanced, 18.5 nCPM)
- AEBP1: (cell type enhanced, 307.2 nCPM)
- AGTR1: (cell type enhanced, 65.6 nCPM)
- AIRE: (cell type enhanced, 1.3 nCPM)
- AKR1C1: (cell type enhanced, 185.5 nCPM)
- ALX3: (cell type enhanced, 2.5 nCPM)
- ALX4: (cell type enhanced, 7.2 nCPM)
- ANGPTL2: (cell type enhanced, 72.6 nCPM)
- ANGPTL5: (cell type enhanced, 33.2 nCPM)
- ANGPTL7: (cell type enhanced, 43.4 nCPM)
- ANKRD35: (cell type enhanced, 36.9 nCPM)
- APCDD1: (cell type enhanced, 137.1 nCPM)
- APOD: (cell type enhanced, 3441.8 nCPM)
- APOL3: (cell type enhanced, 39.1 nCPM)
- ARHGEF25: (cell type enhanced, 1.9 nCPM)
- ASPN: (cell type enhanced, 70.0 nCPM)
- AXL: (cell type enhanced, 236.4 nCPM)
- BARX1: (cell type enhanced, 11.8 nCPM)
- BDKRB1: (cell type enhanced, 22.8 nCPM)
- BGN: (cell type enhanced, 213.7 nCPM)
- BMP5: (cell type enhanced, 62.5 nCPM)
- C12orf60: (cell type enhanced, 173.8 nCPM)
- C1QTNF2: (cell type enhanced, 17.7 nCPM)
- C1QTNF7 (C1q and TNF related 7): (cell type enhanced, 67.3 nCPM)
- C1R (complement C1r): (cell type enhanced, 37.5 nCPM)
- C1S: (cell type enhanced, 960.8 nCPM)
- C3: (cell type enhanced, 641.5 nCPM)
- C7: (cell type enhanced, 761.2 nCPM)
- CADM3: (cell type enhanced, 45.1 nCPM)
- CALHM2: (cell type enhanced, 37.8 nCPM)
- CALHM5: (cell type enhanced, 5.8 nCPM)
- CASP12: (cell type enhanced, 3.3 nCPM)
- CAVIN3: (cell type enhanced, 148.6 nCPM)
- CCDC102B: (cell type enhanced, 101.1 nCPM)
- CCDC71L: (cell type enhanced, 1.1 nCPM)
- CCDC80 (coiled-coil domain containing 80): (cell type enhanced, 1048.8 nCPM)
- CCL11: (cell type enriched, 42.5 nCPM)
- CCL19: (cell type enhanced, 48.1 nCPM)
- CCL26: (cell type enhanced, 11.7 nCPM)
- CCN1 (cellular communication network factor 1): (cell type enhanced, 577.9 nCPM)
- CCN2: (cell type enhanced, 340.1 nCPM)
- CCN4: (cell type enhanced, 36.0 nCPM)
- CCN5: (cell type enhanced, 291.8 nCPM)
- CD248 (CD248 molecule): (cell type enhanced, 145.8 nCPM)
- CD34: (cell type enhanced, 133.0 nCPM)
- CD70: (cell type enhanced, 13.6 nCPM)
- CDH11: (cell type enhanced, 275.8 nCPM)
- CEMIP: (cell type enhanced, 275.4 nCPM)
- CES1: (cell type enhanced, 6.5 nCPM)
- CFD: (group enriched, 2406.7 nCPM)
- CFH: (cell type enhanced, 82.4 nCPM)
- CH25H (cholesterol 25-hydroxylase): (cell type enhanced, 47.8 nCPM)
- CHRD: (cell type enhanced, 18.5 nCPM)
- CHRDL1: (cell type enhanced, 79.0 nCPM)
- CHST7: (cell type enhanced, 35.3 nCPM)
- CILP: (cell type enhanced, 163.9 nCPM)
- CLEC3B: (cell type enhanced, 27.2 nCPM)
- CLMP: (cell type enhanced, 235.1 nCPM)
- CNTFR: (cell type enhanced, 34.4 nCPM)
- COL12A1: (cell type enhanced, 256.5 nCPM)
- COL13A1: (cell type enhanced, 20.1 nCPM)
- COL14A1: (cell type enhanced, 271.6 nCPM)
- COL15A1: (cell type enhanced, 244.0 nCPM)
- COL16A1: (cell type enhanced, 70.8 nCPM)
- COL1A1: (cell type enhanced, 1258.4 nCPM)
- COL1A2: (cell type enhanced, 1710.9 nCPM)
- COL3A1 (collagen type III alpha 1 chain): (cell type enhanced, 1545.0 nCPM)
- COL4A1: (cell type enhanced, 573.8 nCPM)
- COL4A2: (cell type enhanced, 550.6 nCPM)
- COL5A1: (cell type enhanced, 202.6 nCPM)
- COL5A2: (cell type enhanced, 415.1 nCPM)
- COL5A3: (cell type enhanced, 72.9 nCPM)
- COL6A1: (cell type enhanced, 743.2 nCPM)
- COL6A2: (group enriched, 1238.3 nCPM)
- COL6A3: (cell type enhanced, 914.5 nCPM)
- COL6A5: (group enriched, 3.7 nCPM)
- COL6A6: (cell type enhanced, 37.2 nCPM)
- COL8A2: (cell type enhanced, 13.8 nCPM)
- COLEC12: (cell type enhanced, 216.6 nCPM)
- COMP: (cell type enhanced, 76.4 nCPM)
- COPZ2: (cell type enhanced, 66.9 nCPM)
- CPZ (carboxypeptidase Z): (cell type enhanced, 1.2 nCPM)
- CRISPLD2 (cysteine rich secretory protein LCCL domain containing 2): (cell type enhanced, 765.1 nCPM)
- CRLF1: (cell type enhanced, 137.6 nCPM)
- CRYGN: (cell type enhanced, 1.2 nCPM)
- CSF1: (cell type enhanced, 73.2 nCPM)
- CTHRC1: (cell type enhanced, 141.1 nCPM)
- CTSK: (cell type enhanced, 347.6 nCPM)
- CXCL12 (C-X-C motif chemokine ligand 12): (cell type enhanced, 323.2 nCPM)
- CXCL14: (cell type enhanced, 1464.9 nCPM)
- CYBRD1: (cell type enhanced, 336.6 nCPM)
- CYGB: (cell type enhanced, 75.8 nCPM)
- CYP1B1: (cell type enhanced, 273.1 nCPM)
- CYP2W1: (cell type enhanced, 7.2 nCPM)
- DACT1: (cell type enhanced, 5.1 nCPM)
- DBN1: (cell type enhanced, 59.7 nCPM)
- DCHS1: (cell type enhanced, 14.8 nCPM)
- DCLK1: (cell type enhanced, 603.2 nCPM)
- DCN: (cell type enhanced, 7858.0 nCPM)
- DDR2: (cell type enhanced, 366.1 nCPM)
- DEPP1: (cell type enhanced, 302.9 nCPM)
- DIO3: (group enriched, 28.8 nCPM)
- DKK2: (cell type enhanced, 27.2 nCPM)
- DLK1: (group enriched, 448.6 nCPM)
- DMP1: (cell type enhanced, 1.1 nCPM)
- DPT: (cell type enhanced, 135.2 nCPM)
- EBF1: (cell type enhanced, 888.0 nCPM)
- EBF2: (cell type enhanced, 175.5 nCPM)
- EBF3: (cell type enhanced, 50.8 nCPM)
- ECM2: (cell type enhanced, 90.8 nCPM)
- EDNRB: (cell type enhanced, 111.2 nCPM)
- EFEMP1 (EGF-like fibulin extracellular matrix protein 1): (cell type enhanced, 392.4 nCPM)
- EFEMP2: (cell type enhanced, 96.9 nCPM)
- EGFL6 (EGF like domain multiple 6): (cell type enhanced, 143.3 nCPM)
- EHD2: (cell type enhanced, 70.6 nCPM)
- ELN: (cell type enhanced, 319.5 nCPM)
- EMILIN1: (cell type enhanced, 91.8 nCPM)
- EN1: (cell type enhanced, 3.2 nCPM)
- ENSG00000268361: (cell type enhanced, 4.6 nCPM)
- ENSG00000289697: (cell type enhanced, 3.0 nCPM)
- EPHA3: (cell type enhanced, 90.1 nCPM)
- F10: (cell type enhanced, 118.4 nCPM)
- F2RL2: (cell type enhanced, 5.8 nCPM)
- FAM180A: (group enriched, 40.1 nCPM)
- FAM43B: (cell type enhanced, 3.2 nCPM)
- FAP: (group enriched, 70.9 nCPM)
- FAT4: (cell type enhanced, 93.9 nCPM)
- FBLN1: (cell type enhanced, 1820.2 nCPM)
- FBLN2: (cell type enhanced, 430.8 nCPM)
- FBLN5: (group enriched, 322.1 nCPM)
- FBN1: (cell type enhanced, 743.1 nCPM)
- FGD5: (cell type enhanced, 34.3 nCPM)
- FGF10: (cell type enhanced, 106.0 nCPM)
- FGF16: (cell type enhanced, 1.1 nCPM)
- FGF2: (cell type enhanced, 168.1 nCPM)
- FGF7: (cell type enhanced, 356.5 nCPM)
- FGFR1: (cell type enhanced, 375.3 nCPM)
- FIBIN: (cell type enhanced, 87.9 nCPM)
- FKBP10: (cell type enhanced, 102.3 nCPM)
- FKBP7: (cell type enhanced, 52.8 nCPM)
- FLT3LG: (cell type enhanced, 8.7 nCPM)
- FMOD: (cell type enhanced, 69.0 nCPM)
- FN1: (cell type enhanced, 583.9 nCPM)
- FNDC1: (cell type enhanced, 9.4 nCPM)
- FOXD1: (cell type enhanced, 11.9 nCPM)
- FOXF1: (group enriched, 44.7 nCPM)
- FOXF2: (group enriched, 18.0 nCPM)
- FOXL1: (cell type enhanced, 4.5 nCPM)
- FST: (cell type enhanced, 70.1 nCPM)
- FSTL1: (cell type enhanced, 637.6 nCPM)
- FZD10: (cell type enhanced, 14.5 nCPM)
- FZD2: (cell type enhanced, 11.7 nCPM)
- GALNT15: (cell type enhanced, 300.9 nCPM)
- GALNT16: (cell type enhanced, 26.7 nCPM)
- GAS1: (cell type enhanced, 166.3 nCPM)
- GASK1A: (cell type enhanced, 14.6 nCPM)
- GDF10: (cell type enhanced, 21.8 nCPM)
- GDF6: (cell type enhanced, 3.6 nCPM)
- GEM: (cell type enhanced, 402.1 nCPM)
- GFPT2: (cell type enhanced, 281.4 nCPM)
- GFRA1: (cell type enhanced, 86.9 nCPM)
- GGT5: (cell type enhanced, 104.9 nCPM)
- GJD3: (cell type enhanced, 1.8 nCPM)
- GLP2R: (cell type enhanced, 7.6 nCPM)
- GLT8D2: (cell type enhanced, 69.5 nCPM)
- GPC3: (cell type enhanced, 326.8 nCPM)
- GPNMB: (cell type enhanced, 287.0 nCPM)
- GPX3: (cell type enhanced, 1282.6 nCPM)
- GPX8: (cell type enhanced, 76.5 nCPM)
- GRK5: (cell type enhanced, 242.9 nCPM)
- GSC: (cell type enhanced, 7.2 nCPM)
- GSN: (cell type enhanced, 3017.0 nCPM)
- GSTM5: (cell type enhanced, 48.9 nCPM)
- HAPLN1: (cell type enriched, 108.4 nCPM)
- HAS2: (cell type enhanced, 121.6 nCPM)
- HAUS7: (cell type enhanced, 4.5 nCPM)
- HGF: (cell type enhanced, 109.9 nCPM)
- HIC1: (cell type enhanced, 55.5 nCPM)
- HOXA5 (homeobox A5): (cell type enhanced, 1.4 nCPM)
- HOXC8: (cell type enhanced, 2.2 nCPM)
- HOXC9: (cell type enhanced, 2.9 nCPM)
- HSPA12B: (cell type enhanced, 10.5 nCPM)
- HSPB6: (cell type enhanced, 153.0 nCPM)
- HTRA3: (cell type enhanced, 116.2 nCPM)
- IFITM3: (cell type enhanced, 1347.2 nCPM)
- IGDCC4: (cell type enhanced, 22.0 nCPM)
- IGF1: (cell type enhanced, 514.9 nCPM)
- IGF2: (cell type enhanced, 56.2 nCPM)
- IGFBP4: (cell type enhanced, 760.7 nCPM)
- IGFBP5: (cell type enhanced, 1931.8 nCPM)
- IGFBP6: (cell type enhanced, 2165.8 nCPM)
- IGFBP7: (cell type enhanced, 2669.1 nCPM)
- IL11: (cell type enriched, 62.7 nCPM)
- IL15RA: (cell type enhanced, 69.8 nCPM)
- IL33: (cell type enhanced, 100.1 nCPM)
- IL6 (interleukin 6): (cell type enhanced, 152.1 nCPM)
- INHBA: (cell type enhanced, 345.8 nCPM)
- ISLR: (cell type enriched, 14.2 nCPM)
- ISM1: (cell type enhanced, 93.0 nCPM)
- ITGA11: (cell type enhanced, 66.1 nCPM)
- ITGA5: (cell type enhanced, 98.7 nCPM)
- ITGA8: (cell type enhanced, 82.9 nCPM)
- ITGBL1: (cell type enhanced, 161.2 nCPM)
- ITM2A: (cell type enhanced, 192.1 nCPM)
- KCND1: (cell type enhanced, 2.4 nCPM)
- KCNE4: (cell type enhanced, 77.5 nCPM)
- KCNK17: (cell type enhanced, 6.5 nCPM)
- KCNS2: (cell type enhanced, 1.2 nCPM)
- KERA: (cell type enhanced, 2.8 nCPM)
- KIAA1755: (cell type enhanced, 42.0 nCPM)
- KLF9: (cell type enhanced, 360.2 nCPM)
- LAMA2: (cell type enhanced, 2897.5 nCPM)
- LAMB1 (laminin subunit beta 1): (cell type enhanced, 265.5 nCPM)
- LAMC1 (laminin subunit gamma 1): (cell type enhanced, 522.5 nCPM)
- LDLRAD2: (cell type enhanced, 28.8 nCPM)
- LEPR: (cell type enhanced, 237.9 nCPM)
- LGALS1: (cell type enhanced, 1910.9 nCPM)
- LHFPL6: (cell type enhanced, 680.9 nCPM)
- LIF: (cell type enhanced, 56.7 nCPM)
- LOX: (cell type enhanced, 111.6 nCPM)
- LOXL1: (cell type enhanced, 60.4 nCPM)
- LOXL2: (cell type enhanced, 72.6 nCPM)
- LPAR1: (cell type enhanced, 347.3 nCPM)
- LRP1 (LDL receptor related protein 1): (cell type enhanced, 444.0 nCPM)
- LRRC15: (cell type enhanced, 2.8 nCPM)
- LRRC32: (cell type enhanced, 24.2 nCPM)
- LRRN4CL: (cell type enhanced, 47.2 nCPM)
- LTBP1: (cell type enhanced, 388.7 nCPM)
- LTBP2: (cell type enhanced, 194.1 nCPM)
- LTBP4: (cell type enhanced, 257.6 nCPM)
- MAMDC2: (cell type enhanced, 132.1 nCPM)
- MAP1LC3C: (cell type enhanced, 3.7 nCPM)
- MATN4: (cell type enhanced, 6.7 nCPM)
- MEDAG: (cell type enhanced, 227.4 nCPM)
- MEOX2: (cell type enhanced, 37.5 nCPM)
- MFAP2 (microfibril associated protein 2): (cell type enhanced, 2.4 nCPM)
- MFAP4: (cell type enhanced, 590.2 nCPM)
- MFAP5: (cell type enhanced, 759.2 nCPM)
- MFGE8: (cell type enhanced, 312.1 nCPM)
- MGP: (cell type enhanced, 4591.4 nCPM)
- MMP1: (cell type enhanced, 91.6 nCPM)
- MMP14: (cell type enhanced, 127.1 nCPM)
- MMP19: (cell type enhanced, 100.0 nCPM)
- MMP2: (cell type enhanced, 737.2 nCPM)
- MMP23B: (cell type enhanced, 3.8 nCPM)
- MMP27 (matrix metallopeptidase 27): (cell type enhanced, 5.2 nCPM)
- MMP3: (cell type enhanced, 89.3 nCPM)
- MOXD1 (monooxygenase DBH like 1): (cell type enhanced, 70.0 nCPM)
- MRC2: (cell type enhanced, 163.2 nCPM)
- MRGPRF: (cell type enhanced, 45.8 nCPM)
- MSC: (cell type enhanced, 25.5 nCPM)
- MXRA5 (matrix remodeling associated 5): (cell type enhanced, 43.1 nCPM)
- MXRA8: (cell type enhanced, 200.3 nCPM)
- MYH13: (cell type enhanced, 15.3 nCPM)
- MYH4: (group enriched, 6.1 nCPM)
- MYOC: (group enriched, 115.0 nCPM)
- NAA11: (cell type enhanced, 30.9 nCPM)
- NBL1: (cell type enhanced, 247.8 nCPM)
- NEGR1: (cell type enhanced, 1059.9 nCPM)
- NGF (nerve growth factor): (cell type enhanced, 59.5 nCPM)
- NID1: (cell type enhanced, 541.9 nCPM)
- NID2: (cell type enhanced, 53.8 nCPM)
- NKD2: (cell type enhanced, 3.2 nCPM)
- NKX6-1: (cell type enhanced, 4.0 nCPM)
- NNMT: (cell type enhanced, 759.4 nCPM)
- NOX4: (cell type enhanced, 146.3 nCPM)
- NPR1: (cell type enhanced, 31.8 nCPM)
- NR2F1: (cell type enhanced, 192.4 nCPM)
- OAF: (cell type enhanced, 133.0 nCPM)
- OGN: (cell type enhanced, 264.1 nCPM)
- OLFML1: (cell type enhanced, 46.6 nCPM)
- OLFML2A: (cell type enhanced, 25.4 nCPM)
- OLFML2B: (cell type enhanced, 31.6 nCPM)
- OLFML3: (cell type enhanced, 261.8 nCPM)
- OMD: (cell type enhanced, 136.1 nCPM)
- OSR1: (cell type enhanced, 30.4 nCPM)
- OSR2 (odd-skipped related transciption factor 2): (cell type enhanced, 126.3 nCPM)
- P2RX2: (cell type enhanced, 7.6 nCPM)
- PABPC5: (cell type enhanced, 7.4 nCPM)
- PAMR1: (cell type enhanced, 119.5 nCPM)
- PAPPA: (cell type enhanced, 165.8 nCPM)
- PCDH18: (cell type enhanced, 72.3 nCPM)
- PCDHB11: (cell type enhanced, 4.0 nCPM)
- PCDHB4: (cell type enhanced, 9.9 nCPM)
- PCOLCE2: (cell type enhanced, 206.6 nCPM)
- PDGFRA: (group enriched, 245.6 nCPM)
- PDGFRB: (cell type enhanced, 196.7 nCPM)
- PDGFRL: (cell type enhanced, 141.8 nCPM)
- PDPN (podoplanin): (cell type enhanced, 145.2 nCPM)
- PDZRN4: (cell type enhanced, 398.1 nCPM)
- PI16: (group enriched, 226.1 nCPM)
- PID1: (cell type enhanced, 698.0 nCPM)
- PITX2: (cell type enhanced, 53.2 nCPM)
- PLAC1: (cell type enhanced, 25.3 nCPM)
- PLAC9: (cell type enhanced, 634.7 nCPM)
- PLEKHH2: (cell type enhanced, 171.0 nCPM)
- PLPP3: (cell type enhanced, 291.8 nCPM)
- PMP22: (cell type enhanced, 459.4 nCPM)
- PODN (podocan): (cell type enhanced, 244.0 nCPM)
- POSTN: (cell type enhanced, 246.1 nCPM)
- PRDM6: (cell type enhanced, 44.6 nCPM)
- PRELP: (cell type enhanced, 473.2 nCPM)
- PRG4: (cell type enhanced, 113.1 nCPM)
- PROCR: (cell type enhanced, 139.4 nCPM)
- PRR16: (cell type enhanced, 144.6 nCPM)
- PRRG3: (cell type enhanced, 8.5 nCPM)
- PRRX1: (cell type enhanced, 399.8 nCPM)
- PRRX2: (cell type enhanced, 76.9 nCPM)
- PTGDR2: (cell type enhanced, 2.9 nCPM)
- PTGFR: (cell type enhanced, 73.3 nCPM)
- PTGIS: (cell type enhanced, 172.4 nCPM)
- PTGS2: (cell type enhanced, 184.6 nCPM)
- PTX3 (pentraxin 3): (cell type enhanced, 91.7 nCPM)
- RAMP2 (receptor activity modifying protein 2): (group enriched, 178.1 nCPM)
- RARRES2: (cell type enhanced, 494.7 nCPM)
- RASD2: (cell type enhanced, 8.6 nCPM)
- RBMS3: (cell type enhanced, 649.2 nCPM)
- RCN3: (cell type enhanced, 80.8 nCPM)
- REM1: (cell type enhanced, 7.3 nCPM)
- RFX8: (cell type enhanced, 15.3 nCPM)
- RIPOR3: (cell type enhanced, 108.0 nCPM)
- RSPO1: (cell type enhanced, 9.1 nCPM)
- RSPO2: (cell type enhanced, 22.1 nCPM)
- RSPO3: (cell type enhanced, 93.7 nCPM)
- RTL1 (retrotransposon Gag like 1): (cell type enhanced, 22.2 nCPM)
- S1PR3: (cell type enhanced, 37.6 nCPM)
- SCARA5: (cell type enhanced, 293.3 nCPM)
- SCARF2: (cell type enhanced, 29.9 nCPM)
- SELENOM: (cell type enhanced, 487.3 nCPM)
- SERPINE1: (cell type enhanced, 432.0 nCPM)
- SERPINE2: (cell type enhanced, 472.2 nCPM)
- SERPING1: (cell type enhanced, 889.5 nCPM)
- SERPINH1: (cell type enhanced, 193.9 nCPM)
- SFRP1: (cell type enhanced, 248.6 nCPM)
- SFRP2 (secreted frizzled related protein 2): (cell type enriched, 702.0 nCPM)
- SFRP4: (cell type enhanced, 349.4 nCPM)
- SH3PXD2B: (cell type enhanced, 261.4 nCPM)
- SHISA3 (shisa family member 3): (cell type enhanced, 15.1 nCPM)
- SHOX: (cell type enhanced, 2.9 nCPM)
- SLIT3 (slit guidance ligand 3): (cell type enhanced, 381.8 nCPM)
- SNAI2: (cell type enhanced, 74.2 nCPM)
- SNED1: (cell type enhanced, 503.2 nCPM)
- SOCS3: (cell type enhanced, 407.7 nCPM)
- SOD3: (cell type enhanced, 414.5 nCPM)
- SP5: (cell type enhanced, 6.5 nCPM)
- SP9: (cell type enhanced, 1.4 nCPM)
- SPARC: (cell type enhanced, 758.8 nCPM)
- SPARCL1: (cell type enhanced, 1548.2 nCPM)
- SPON1: (cell type enhanced, 198.0 nCPM)
- SPON2: (cell type enhanced, 190.2 nCPM)
- SPRY1 (sprouty RTK signaling antagonist 1): (cell type enhanced, 174.4 nCPM)
- SRPX: (cell type enhanced, 272.9 nCPM)
- SRPX2 (sushi repeat containing protein X-linked 2): (cell type enhanced, 157.8 nCPM)
- SSC5D (scavenger receptor cysteine rich family member with 5 domains): (cell type enhanced, 30.0 nCPM)
- SSTR2: (cell type enhanced, 2.6 nCPM)
- SVEP1: (cell type enhanced, 349.5 nCPM)
- SYN3: (cell type enhanced, 376.7 nCPM)
- TBX15: (cell type enhanced, 33.3 nCPM)
- TBX18: (cell type enhanced, 69.0 nCPM)
- TBX4: (cell type enhanced, 2.5 nCPM)
- TBX5: (cell type enhanced, 12.0 nCPM)
- TCEAL7: (cell type enhanced, 34.2 nCPM)
- TCF21: (cell type enhanced, 92.6 nCPM)
- TGFB3: (cell type enhanced, 34.6 nCPM)
- TGFBR3: (cell type enhanced, 598.2 nCPM)
- THBS1: (cell type enhanced, 339.5 nCPM)
- THBS2: (cell type enhanced, 252.7 nCPM)
- THPO: (cell type enhanced, 3.2 nCPM)
- THUMPD1: (cell type enhanced, 257.8 nCPM)
- THY1: (cell type enhanced, 153.4 nCPM)
- TIMP1: (cell type enhanced, 2389.5 nCPM)
- TIMP2: (cell type enhanced, 500.1 nCPM)
- TIMP3: (cell type enhanced, 1968.9 nCPM)
- TIMP4: (cell type enhanced, 25.8 nCPM)
- TMEM100: (cell type enhanced, 41.4 nCPM)
- TMEM119: (cell type enhanced, 31.3 nCPM)
- TMEM158: (cell type enhanced, 34.2 nCPM)
- TMEM200B: (cell type enhanced, 8.9 nCPM)
- TMEM204: (cell type enhanced, 38.9 nCPM)
- TNC: (cell type enhanced, 209.7 nCPM)
- TNFAIP6: (cell type enhanced, 294.9 nCPM)
- TNMD (tenomodulin): (cell type enhanced, 3.0 nCPM)
- TNN: (cell type enhanced, 10.8 nCPM)
- TNS2: (cell type enhanced, 91.6 nCPM)
- TNXB: (cell type enhanced, 15.5 nCPM)
- TRIL: (cell type enhanced, 12.9 nCPM)
- TRPA1: (cell type enhanced, 59.2 nCPM)
- TRPC4: (cell type enhanced, 34.6 nCPM)
- TSLP: (cell type enhanced, 25.3 nCPM)
- TSPAN4: (cell type enhanced, 143.1 nCPM)
- TWIST1: (cell type enhanced, 108.5 nCPM)
- TWIST2: (cell type enhanced, 11.0 nCPM)
- UAP1: (cell type enhanced, 395.8 nCPM)
- VCAN: (cell type enhanced, 494.7 nCPM)
- VEGFD: (cell type enhanced, 66.6 nCPM)
- VIM: (cell type enhanced, 3422.6 nCPM)
- VIT: (cell type enhanced, 213.4 nCPM)
- WDR86: (cell type enhanced, 35.9 nCPM)
- WNT10B: (cell type enhanced, 5.3 nCPM)
- WNT11: (cell type enhanced, 17.2 nCPM)
- WNT2: (group enriched, 63.6 nCPM)
- XG: (cell type enhanced, 37.1 nCPM)
- ZCCHC24: (cell type enhanced, 97.1 nCPM)
- ZNF469: (cell type enhanced, 6.2 nCPM)
- ZNF503: (cell type enhanced, 1.1 nCPM)
